Organism: Homo sapiens
Source: Alliance of Genome Resources disease annotations
Evidence codes: IAGP association of genotype and phenotype

Associated genes (1):
- TRIP13 (thyroid hormone receptor interactor 13): implicated, IAGP

Disease: mosaic variegated aneuploidy syndrome 3
A mosaic variegated aneuploidy syndrome that has material basis in homozygous mutation in the TRIP13 gene on chromosome 5p15 that results in no detectable TRIP13 protein.
Identifier: DOID:0080689
Synonyms: MVA3
Parent terms: is a autosomal recessive disease; is a mosaic variegated aneuploidy syndrome
